Transcription factor: ETV4 (ETS variant transcription factor 4)
Species: Homo sapiens
Database: ChEA3 tissue library, osteoblast
Content: genes co-expressed with the factor in samples of this tissue

Co-expressed genes (300):
SNRPB, TK1, ARRB2, MRPL38, RPS6KA1, CDT1, POC1A, OASL, TUFM, EXOSC2, LGALS1, SPINT1, UQCRC1, TMSB10, IDH3B, AIF1L, SLC25A5, RNASEH2A, CUEDC2, NOSIP, PHB2, RPS3, RPS6, CCT4, RUVBL1,
OTUB1, MRPS18B, MRPL49, WRAP53, MRPL2, PSME1, RPL7A, IL11, RPSA, DRG2, UBL7, DCTPP1, DRG1, LSM4, AHCY, FSD1, RFC5, PIH1D1, RNF5, NELFE, RPA2, GPS1, UBD, RAE1, CDC20,
PSMC3, PRDX2, ECHS1, NUBP2, MRPS34, PHB1, USP18, GALK1, CADM4, RSAD2, DNTTIP1, RPL35, RPS7, MRM3, RPS3A, GINS4, GRK6, CCNB1, BIRC5, CHCHD2, RFC2, RTF2, TMEM106C, LSM2, GTF3C5,
TACO1, SUCLG1, UCK1, RUVBL2, TSFM, CAPG, MRPL58, IFIT1, PPIA, DCTN3, TSEN34, TECR, UCP2, NCAPH2, SNU13, PLSCR1, UBE2S, PPP1CA, NIF3L1, FBL, FN3KRP, CWF19L1, RPL14, PCNA, EEF1A1,
RPL18, RBPMS2, NDUFV1, PNPT1, STOML2, PSMD13, CIDEA, RPS10, MRPS2, CXCL5, UBB, UBE2C, IFIT3, GET3, IFI35, RPL19, TRUB2, GAPDH, WDR54, MCRS1, COPS6, SAP30BP, POLR2C, EEF1G, SHMT1,
LCE1F, AURKB, CHEK2, CAMK1, BRMS1, RPL8, CYC1, PSMB8, MCAT, NOP56, MRPL17, ISG15, BABAM1, FMNL1, RPS5, INPP5D, DYNC2I2, PLEK2, ERAL1, SUPT4H1, CCT7, CYFIP2, GSTO1, ATP5MC2, LCE1B,
COMMD4, PPM1G, PSMB9, CUTA, PMF1, ASF1B, CTNNBL1, METTL2A, HMMR, CDC25C, PSMB7, NDUFA9, F11R, TARBP2, COPS3, GOT2, EXOSC5, STOX1, XAB2, PAFAH1B3, KCTD17, ADSL, RPS16, HSPBP1, PTGES2,
C1QBP, SLC25A10, PSMB3, MRPL28, TIMM50, POLD2, DTYMK, LPAR3, GPSM3, CDK5RAP1, SLC25A11, CPSF3, HERC5, ALDH16A1, DHRS13, PRELID1, SH3BP1, REEP2, ERH, H1-0, MRPL12, RNF25, NELFCD, AURKA, RPL36,
FAM163A, ZYG11A, PSMB6, GEMIN7, CSNK2B, DMBT1, GINS2, NUDC, MRPL43, CKS1B, ATP5MC3, RPS11, TOMM22, CCL2, GRHPR, DHPS, ABI3, NME1, PADI3, TNIP1, ATPAF2, MTFP1, RANBP1, PRMT1, DDX39A,
CIB2, OAS1, NAT14, EIF3G, MRPL10, RACK1, CYB5B, KLHDC3, PIM2, ERI3, MRPS7, C19orf48P, RTCB, DENND1C, OSER1, CASR, NAXE, DHFR, ATP5MC1, RPS14, GSS, NUP88, NDUFS3, SAAL1, PSMC5,
GATB, OVCA2, TRAIP, NOL12, MRPL11, MTCH1, ECSIT, PARPBP, SF3A3, PLS1, TIMM23, MRPL21, UTP18, PLAAT4, NHP2, POLE2, GINS3, GPANK1, CDK4, AIP, FIBP, HDAC3, POLE3, UTP4, SMPDL3B,
PIN1, PQBP1, HID1, RPL35A, CSTF1, MRPS15, UGT3A2, POLA2, RPL9, RPL27, VPS72, B3GNT3, GSTP1, IFIT2, DNAJC8, PSMD3, JUP, HROB, FAM241B, RALY, ELP6, XTBD1, PSMB4, PHF19, UFD1
